TSHZ3 (teashirt zinc finger homeobox 3)
Homo sapiens, ChEA3 tissue library, lymphatic

Content: genes co-expressed with the factor in samples of this tissue

Co-expressed genes (300):
FCHO2, CD163L1, EFHD1, NLRP12, FAM110B, TLR8, RP1-232L22__B.1, MAFB, ISM1, MS4A6A, VNN3P, PDGFRA, NOTO, FIGN, C19orf44, SRP68, LAMA2, YWHAZP3, CYP2W1, RPL7P21, VMP1, ARMC3, CTB-134H23.2, PPBP, IGHVII-20-3,
CNTN1, MS4A4A, ETV2, IGHV3-72, PDCD6IPP1, VCAM1, RP1-303A1.1, NPR3, EFCAB10, CTNND2, LURAP1, RPL21P122, CD302, CXCL12, EXTL1, HGF, LRRC4, CTD-2319I12.10, B9D1, KCNAB1, SLC7A8, RPS10P3, CCDC38, MS4A7, RP11-210K20.6,
FTH1P3, AP3B2, GPR88, ITGA2B, RPS11P5, RBMS3, GAPDHP68, FASTKD4, JPH4, DMBT1L1, AMIGO3, DUOX2, SCUBE2, ADGRE2, RLIMP1, RP11-231C18.3, KRT42P, IGHV3-23, SLC25A41, RARB, IGHV3-52, EIF2S3B, RP11-215G15.4, XXBAC-B562F10.12, IGHV3OR16-12,
RP11-510I21.1, ZNF736P8Y, CSF1R, SLC25A6P6, BEST1, ZIM3, PPP1R42, LIPA, RP3-514P16.1, CNN3P1, TRAF6P1, PTGES3P3, AP000721.4, CLCN3P1, CD163, TM2D1, NCAPD2P1, PABPC1P10, AC012066.1, CCDC81, RP11-428G5.4, RP4-791C19.1, OLFML2A, AC016716.1, STMND1,
CSF2RA, HES7, STX11, ATP1B2, FAM27E3, RP11-51L5.7, RP5-935K16.2, AC007041.2, WBP1L, ABCC8, IGHV4-61, CD300LB, SLC22A23, MAGED4, RPS7P14, RP11-314A15.2, AC020983.5, RNF5P1, FBXW2, FOXRED2, NBPF17P, RP11-435F17.1, HNRNPA1P12, IGHV4-28, LILRB5,
PRMT3, FIBIN, CTD-2192J16.24, KCTD19, U91328.2, CH507-42P11.1, CXorf58, ITGA8, RGL1, RP11-347H15.2, DDX10P2, GABRB2, PMS2P11, LPCAT2, RP11-466F5.9, ITGA9, GPR173, CTD-2651B20.5, IGHV4-59, TBC1D12, RP11-680E19.1, SLIT2, SYCP1, HSFX1, ABHD17C,
TUBB1, ABHD5, AC092933.4, ASPA, CEP112, ATP5MK, RP11-15G8.1, NPM1P14, FBLN5, PCARE, DMRTC1, DNAAF6, NRADDP, KCNJ5-AS1, LRP1, AC019070.1, GUCY1B1, PHOSPHO1, SLC40A1, SPIC, PTH1R, UBE2L5, SCAND3, CDH15, MRPS12,
RP11-526A4.1, EXTL3, CPM, NR2C2, NFASC, RP11-791G16.2, VENTXP4, DAAM2, CSKMT, RP11-701H24.9, FLT1, SHLD2P1, AC008268.2, TNPO1P1, PRND, TMCC3, MAN1C1, ABCA1, TMPRSS12, ADGRL2, CHGB, RNF24, DELEC1, NDUFS7, RHCE,
JDP2, EVI5, NPR2, EPS8, KCND3, RPL12P8, TXNDC16, ADAMTS2, RPS11P6, RP5-994D16.11, C1QB, AC018755.16, ANGPT1, TRO, IGF1R, MBOAT4, ACKR1, RP5-877J2.1, PF4, CDNF, C19orf48P, SFT2D3, UFSP1, LRRN4CL, FBXW4P1,
SETP5, RAPSN, AAK1, VPS37C, RP11-47G11.2, CLEC4F, COL8A2, RBMX, CDC5L, SLC38A6, CDC20P1, CPED1, AC004386.4, ZMYM2, DKC1, IGHV3-74, SIAE, RP4-701O16.5, C5AR1, HEPH, RP5-994D16.12, GATA6, SPATA20P1, EIF4E3, KIAA0232,
MEFV, SPRY3, CH17-60O17.5, AC233755.1, NOP56, GAPDHP1, OTUD6A, CREB5, MERTK, KIAA1958, NACC2, MYRIP, CTC1, EEIG2, C12orf57, ZNF101P2, MIGA1, ADCY3, CXCL6, CRISPLD2, GLI3, PICALM, AIF1L, CIMAP1A, ETS2,
VN1R1, ZNF429, FTH1P20, EFCC1, KLF15, CPVL, P2RY13, ZNF326, TAS2R64P, ENPEP, ASZ1, ACVR1B, RAPH1, EEF1A1P5, CDH11, L3MBTL4, TSKU, RP11-729L2.2, RP11-613M10.9, GPRASP2, MAN1A1, PALLD, MAP2K4, MAP2K3, SERBP1P5
